HOXB13 (homeobox B13)
Homo sapiens, ChEA3 tissue library, pancreas

Content: genes co-expressed with the factor in samples of this tissue

Co-expressed genes (300):
CCNYL2, HERC2P4, KHDC1, NPB, DNM1P46, CYP4A22, CMSS1, CEP43, CACNA1G, GINS3, POFUT3, NXNL2, METTL8, SLC35D4, MC2R, ACBD7, GOLGA2P11, RPL3L, TUBB8, CTD-2311M21.2, SULT1C5P, ZNF780A, FERRY3, CYP2E1, XRCC2,
DUXAP9, KCNJ12, ABCG4, KLK2, SFTPB, ZNF200, TEX35, L2HGDH, RP11-646I6.3, ABCC11, MTO1, ZNF519, RP5-1063M23.3, CTD-2206N4.4, TMC2, IGFL4, DNAH3, SRRM4, KATNAL2, PRDM7, RP11-169L17.3, ACSBG1, MPP4, ZNF670-ZNF695, HECW1,
SLC25A40, RGR, PPARGC1B, CPN2, ORC6, USP6, FAM169BP, LINC00680, RP11-526D8.7, RP11-407P18.1, DYNAP, TTC34, GALR1, ANKLE1, ADI1, FIRRM, RP11-9J18.1, GOLGA2P9, CDH8, DNAAF4, SHANK1, MRPS5, CTCFL, AC008072.1, LECT2,
ALDH8A1, RP11-74M13.4, GOLGA6L22, DLGAP1, TTL, RP11-726G1.1, ACSM2B, GTF2IP7, ALX4, ANKRD20A19P, HTRA4, ZKSCAN3, CHP2, SPATA31A7, RP11-455G16.1, INO80C, BCRP3, PATE4, HLA-L, KIAA2012, ZNF788P, SIGLEC8, SMIM45, EPS15P1, CNGB1,
GRIN2C, AL023806.1, GPR26, TPCN2, KCNV1, FOXD4L5, COL20A1, DMRTC2, ERVW-1, RP11-402K9.1, GRIN2B, SLC22A25, SLC14A2, RP5-1000K24.2, B4GALNT2, PLA2G4D, PGBD2, AKR1B15, WTIP, GOLGA8R, LTO1, NOS2P3, SHISA9, CFAP92, ZNF646P1,
OR11A1, CACNB4, ITIH6, NTRK3, SLC22A8, RDH16, TPH2, POU2AF1, TPTE2P2, RBM28, GADL1, ICAM4, SUCLG2P4, CYB5R5, MMS22L, LPA, RP11-12A20.6, POLR1HASP, ABCA9, ZC3H11D, CCDC125, FAM27E3, SLC27A5, CHRNA7, RP11-104C4.2,
PPP1R26P2, DELEC1, TIGD1, ASIC4, ABCD1P2, OR7E94P, TOGARAM2, SLCO1A2, KLRD1, FOXL2NB, SLC30A3, CAPS2, HELB, SCHIP1, DNAH11, CECR7, SPATA31D2P, PIK3R3, SMG1P7, UTS2B, CYP27C1, FGF13, NR2E1, RP11-203I2.2, SSX2B,
CHRND, RP11-381O7.3, MYCLP2, ADH4, CCER1, OR9G3P, MCOLN2, C4BPB, ACSM2A, SPATA31E1, AC007040.11, CYP4A11, RP11-822E23.6, SLC6A10P, MTND2P20, ZAN, ROCK1P1, CLUHP11, AC008132.13, SPATA31E2P, RP11-114H7.2, GOLGA8K, USP17L2, CT476828.21, CT476828.5,
APOL4, RP11-307A17.2, FAM90A2P, TEX9, SLC2A5, SPATA31B1P, C12orf60, RP11-432M8.5, SPATA31A3, LINC02898, PRR20A, PRR20B, PRR20D, PRR20E, PRSS40A, KYNU, FOXD4L1, LMAN1L, TBC1D29P, ABCA6, TTC9B, RP11-638I8.1, ANTXRL, SIRPB1, USP17L23,
ADGRF5P1, OLA1P3, CCDC144NL, WDR89, ROPN1, PCSK5, ABCA13, KIR3DX1, AC136616.1, OTOL1, RARRES2P7, TMC3, ADGB, CCDC27, VNN3P, REDIC1, PRR20C, USP17L15, SHC4, RP11-10O17.1, LRRC37A9P, FER1L5, TBC1D3P5, CYB5R4, LINC00933,
HYKK, SPATA31C1, DLGAP2, DFFA, ELOC, BX004987.1, NPAP1P4, KCNE1, MTRFR, KLF8, TUBB8P5, CFAP69, MGAT4C, REXO1L6P, OR14C36, KCNB1, KRT42P, HNRNPA1P54, SKA1, ACADSB, RP11-395L14.13, ZNF773, SLC29A4P2, ESCO2, REXO1L1P,
CDC20B, KCNIP3, RYR3, AC009299.4, SPATA31A1, MYORG, DNM1P34, RP11-157L3.11, NPAP1P2, ALG11, AC105342.1, DNM1P51, RNFT2, TTC24, TCEANC2, AGBL1, PLA2G4E, NOBOX, STAC2, KCNG4, TBX4, FBXO44, PCDHA4, IRGM, GLDCP1
